Transcription factor: FOXC1 (forkhead box C1)
Species: Homo sapiens
Database: ChEA3 tissue library, other lower GI
Content: genes co-expressed with the factor in samples of this tissue

Co-expressed genes (300):
IDS, LRRC37A15P, HOXA1, RP4-631H13.6, PRIM2, PNOC, PTPRQ, OR8T1P, TPTE2, ZNRF2P2, HCG9P5, COCH, AC093724.2, BDNF, ST7, CTC-459F4.6, ASS1P12, RIOX1, TMED7-TICAM2, RP11-50E11.2, MRPS31P4, RP11-10K17.3, YTHDF3, BEND3P1, RP11-611O2.3,
RPSAP41, GAPDHS, NT5C1B, SCAMP1, CPSF1P1, C1QTNF9B, GJA5, AC055876.1, FOXD1, MYO1H, RP11-453E17.3, DCP1A, CTD-2008P7.6, GREP1, LINC03124, RP13-210D15.9, RP11-55J15.2, TRGV7, MYADML2, AC092835.2, RP11-404P21.9, CYP2U1, RP11-456N14.6, OR52V1P, GS1-259H13.13,
KDM4E, RPS21P4, NUPR2, CDRT15, RP11-576N17.3, AC090958.5, PPP1R2, SMURF2P1, AC010547.9, PDPK2P, RP11-382B18.5, RP11-368M16.7, RP5-1059H15.1, PGBD4P3, ERMAP, UOX, SVIL2P, NBPF1, GPN1, DEFB109D, IFNWP19, XXBAC-BPG181B23.6, NR2E3, AC011999.1, DUXAP9,
RP11-23J9.6, KCNN2, CTD-2116N17.1, RP11-123K3.4, ZBTB32, ZNF705EP, MGAT2, PFN1P6, PTCHD3P1, H2BP2, ZBTB45P1, AP002884.2, BP-2171C21.2, PLGLB2, CDR1, TSLP, PAGE5, NFATC3, RP3-511B24.5, RP11-262H14.11, TCAF2P1, CD99P1, RP11-495P10.9, CCDC192, CH17-478G19.2,
FAM91A3P, MRPL35P2, RP11-128B16.5, HCG22, RP11-553K23.2, FAM187B2P, ALX3, OR52H2P, RP11-303G3.6, CTXN2, RP11-495P10.10, AC144568.4, RPL23AP1, RNF2P1, RP11-27I1.4, FOXC2, AC007283.4, AC007228.8, RP11-369J21.13, HNRNPA3P7, OR10Y1P, PCBP2P1, CTD-2313N18.7, FAM91A1, FMO2,
RP11-723O4.3, ACSM4, ZNF101P2, AC007326.1, RP11-690I21.3, PFN1P10, NLRP3P1, SNX18P26, UBE2L4, OOSP1, DNMT3L, CTD-2547E10.6, PPP1R2P6, RP4-614O4.11, RP11-131M6.1, MYOT, RP11-83J16.3, CSNK2A1, RP11-885B4.2, BMS1P21, RP11-345F18.1, OR5BK1P, KIZ, GOLGA8M, RP3-465N24.5,
PDZK1P1, KCNJ10, TSPEAR, AP005242.1, KRT8P46, RPL23AP18, ATXN3L, ACTN3, RP1-152L7.5, AL078584.1, FBP2, ANKRD18CP, RP5-937E21.8, TRBV27, FIGNL2, UBE2Q2P6, DEFB109B, RP11-848G14.2, SH3BP5, RP11-141C7.2, FOXD3, NBPF5P, AKR1C8, PFN1P4, CCDC179,
GS1-600G8.4, AC010642.2, PFN1P3, RP11-206L10.8, NBPF6, RP11-478C6.2, CCDC196, TRBV11-1, RP11-335G20.7, NUP210P3, CD101, EAF1, MAL2, GPR79P, ENPP7P2, UPK1A, HCG27, ANKRD18DP, RP11-23J9.7, PARP4P3, SPTLC1P1, OR2A1, FAM27B, PKD1L3, ST3GAL1P1,
AC096579.13, RP11-505K9.4, TMEM247, BP-2189O9.2, TRGV1, BMS1P7, RP11-84A14.6, RBMY2TP, AC005779.2, RP11-586K12.13, PPP1R2P1, AP1B1P1, NBPF4, MRPS6P2, SLC25A24P1, AC130709.1, LRRC77P, OR5BT1P, ANTXRL, CENPN, CEACAM20, ESRRAP2, ENPP7P3, RP11-214K3.25, CPLX3,
ANTXRLP1, RP11-15B24.3, RP11-403I13.4, RP11-100G15.12, BEND3P3, RP11-295P9.13, SIGLEC17P, RP11-141C7.5, VENTXP6, RNY4P13, BMS1P3, AC025263.3, MYH1, TRGV3, RP11-402G3.5, RP11-69H7.2, ENPP7P7, NIPA2P1, API5P2, PDPR, IMPA1P1, AKR1C7P, OR8B1P, PRAC2, HMGN2P47,
RP11-474N8.9, RP11-440I14.4, GLUD1P6, ENPP7P4, KRT17P4, MOXD2P, RP11-481L19.3, TRBV11-3, RP11-403I13.9, CYP4F23P, AC213203.1, ACR, RP1-172N19.1, CERS6, FAM74A3, RP11-12A20.11, BTG1P1, FAM238A, RP11-34H11.3, HNRNPA1P7, RP11-756A22.7, RBMY2EP, MICE, PTMAP4, LILRP2,
SMIM35, KRT89P, RP11-1223D19.2, RP11-157L3.6, RP4-777O23.3, RP11-265D19.6, RP11-481L19.2, R3HDM2, HSFY2, ALPP, OR2A42, RP11-508N22.9, TRGV4, RP11-343C2.9, SLC25A24P2, CEP164P1, NBPF7P, RP11-697N18.3, AC114737.3, CTC-250P20.2, UBE2L2, AC027682.1, CTD-2134P3.2, SUGT1P1, CRHBP
